# 5-hydroxymethylfurfural

Organism: Homo sapiens
Source: Harmonizome dataset CTD Gene-Chemical Interactions
Set type: chemical
Association: gene-chemical associations by manual literature curation
Measurement: association by literature curation

A member of the class of furans that is furan which is substituted at positions 2 and 5 by formyl and hydroxymethyl substituents, respectively. Virtually absent from fresh foods, it is naturally generated in sugar-containing foods during storage, and especially by drying or cooking. It is the causative component in honey that affects the presystemic metabolism and pharmacokinetics of GZ in-vivo. (Chemical Entities of Biological Interest Ontology, CHEBI_412516)

Genes (2):
- SULT1A1 (sulfotransferase family 1A member 1)
- SULT1A2 (sulfotransferase family 1A member 2)

Link: http://ctdbase.org/detail.go?type=chem&acc=C008046
